myoblast development (GO:0048627)
Drosophila melanogaster, FlyEnrichr library GO Biological Process GeneRIF Predicted zscore

Set type: genes predicted for the term from their co-expression with genes already linked to it

Genes (21):
- Cap-D2 (CAP-D2 condensin subunit)
- ci (cubitus interruptus)
- dx (deltex)
- ed (echinoid)
- ihog (interference hedgehog)
- Ino80 (INO80 complex subunit)
- jub (Ajuba LIM protein)
- jumu (jumeau)
- kug (kugelei)
- Lam (Lamin)
- Mi-2 (Mi-2)
- N (Notch)
- Polr2A (RNA polymerase II subunit A)
- pon (partner of numb)
- pzg (putzig)
- robo2 (roundabout 2)
- Rok (Rho kinase)
- shg (shotgun)
- Src42A (Src oncogene at 42A)
- Tollo (tollo)
- Wnt5 (Wnt oncogene analog 5)
